BL2291 (BTBD12)
Homo sapiens, Harmonizome dataset NURSA Protein Complexes

Set type: protein complex
Association: protein-protein complex associations by identification of protein in complex recovered using IP-MS
Measurement: protein complex by immuno-precipitation followed by mass spectrometry

Genes (432):
DPYSL2, SEC16A, VIM, CNOT3, HSPA1B, ARHGAP17, RFC1, RPL6, WDR3, MICAL3, ANXA2, NOP56, MARS1, KDM2A, GTF3C3, LUC7L2, CHD3, WDR5, TRAF2, TUBA1B, ZC3H18, CCAR1, NUP62, HCFC1, DIABLO,
PPP3CA, SRRT, RAN, SMARCA2, H1-3, AHCTF1, BABAM1, DDX31, RPL4, RBMX, PPP1R18, HSPB1, ANXA1, EXOSC7, RPL18, ARGLU1, MICALL1, HNRNPUL1, BTBD1, APC, RSL1D1, PKN1, SNRPA1, MAP3K2, SF3B2,
RELA, GBF1, INO80E, BCL7C, CNOT2, DDX23, YEATS4, XPO1, INF2, PHF10, MED30, SMARCA4, WTAP, MTCL2, NELFE, DDX52, EIF3B, API5, HSP90AA1, AKAP8L, TARDBP, HNRNPU, CSTF2, ACTR5, GTF3C1,
PSMA5, SNRPA, SLX4IP, ARAP2, RNPS1, NUP88, RHOBTB1, MCMDC2, DCD, PRPF6, POLD1, SRSF1, HSPA1L, CHERP, DHX15, NOP58, BAG6, TOP2A, HSPA9, NUP153, EIF4A3, HMG20B, CAPZB, PDIA6, RPL11,
RBM28, HNRNPAB, SF3B3, SIN3A, RXRB, SMARCC1, DIAPH3, RALGAPB, SRSF6, GATAD2B, RBM15, CPSF7, NACA, TOP2B, CDC5L, NFRKB, RBMXL1, ERCC1, RPL13, RPS8, PPP1CB, RBM39, HSP90B1, RCN1, RPL8,
GTF2I, CBX3, RPS6, DDB1, THRAP3, PRDX2, SAR1A, CPSF6, DIMT1, RPL15, FBL, HNRNPA1, ILF3, RPS3, CTTN, GTF3C5, DKC1, LDHA, KIF5C, GSTK1, MKI67, HDAC1, LAS1L, SRSF7, RANGAP1,
SPTY2D1, RPL3, MOB1A, CCT8, CSTF3, CSE1L, PPP1CC, EWSR1, RPL13A, RAD50, SYMPK, NELFCD, KDM3A, AHSA1, RPS4X, NOL11, CLASP1, FHL3, HNRNPUL2, LMNA, CNOT6L, DSP, SPATA2, PABPC1, EBNA1BP2,
MED4, NELFA, EIF4A1, CNOT9, SRPK2, SMC3, KPNB1, TLK2, TRIP13, PCBP1, TRAF7, POLR2C, CHAF1B, EEF1D, SMARCA1, SLTM, DDX17, NAT10, RAVER1, PTBP1, U2AF2, RPS3A, EXOSC8, TUBB4B, SF3B1,
SNRPB2, SMARCA5, KANSL2, YLPM1, PUF60, PRDX1, HNRNPL, RPL17P39, CEP85, TOP1, HIF3A, RPL19, RPL21, CAPZA1, RBM25, CCAR2, PARP1, YWHAG, SMC2, POLDIP3, RPL10A, RUVBL2, DDX21, RPL18A, SMARCD1,
NUCLEOLIN, MATR3, PBRM1, EEF1A2, SMARCE1, DDX46, U2SURP, HSPA4, GAPDH, INTS7, ACTL6B, HSPA5, SMARCD2, ZNF592, WNK1, ACTC1, SF3A1, TUBA3E, ALYREF, SMC1A, GTPBP4, HLTF, KIF23, HSPD1, KHDRBS1,
YWHAB, CNOT10, RBM14, DNAJB5, PLCXD2, IPO9, DDX41, RIF1, NDRG1, EEF1G, SCAF4, RBM8A, SRSF3, MAGED2, PACS1, ZMYND8, NCBP1, PHGDH, EFTUD2, RFC5, CPSF1, CNOT1, NFKB2, H1-1, PRDX6,
NUP98, HNRNPA2B1, ARID1A, NCOR1, DHX9, NKIRAS2, YBX1, NUP93, PRPF40A, ARHGEF2, HSPA6, TPR, HAUS5, DDX3X, CCT4, RPS27A, RPL7, WWP2, TAB3, SNRNP40, MDC1, HNRNPF, UACA, RPS4Y1, YY1,
SMARCB1, SRRM2, FLYWCH2, CCT3, DDX5, EXOSC9, TRIM33, VAPA, PPP1CA, TLN1, GTF3C2, CFAP20, TRIM25, HNRNPK, MTCL1, RAE1, ILF2, GTF3C4, U2AF1, ALDOA, WDR82, TRA2A, EXOSC5, RFC3, RPL29,
HP1BP3, RFC4, POLR2B, FASN, RFC2, DHX8, MARK2, CNOT12, RPL10, NRBP1, SPTAN1, CRTAP, EXOSC4, P3H1, FEN1, HNRNPM, POLR1G, ACTB, SEPTIN9, RACGAP1, SMARCC2, MAP3K1, MED23, TUBB, RPL14,
EIF2S1, SLX4, TAB1, SV2A, DNM2, EXOSC6, TCOF1, ZC3HAV1, TOX4, CLASP2, PYCR2, TRIM28, POLR2G, SFPQ, HSP90AB1, DDX50, NUP160, NUP188, C4B, HSPA8, DIDO1, NPM1, CYLD, LARP1B, RPL7A,
ARID1B, RBBP4, RPS2, ZNF687, TSC22D4, PDCD10, GFOD1, ELAVL1, CHD4, DDX39A, WDR36, YWHAE, PPP1R12A, CNOT11, PPP1R12C, NELFB, NOLC1, BRD7, MED15, CHAF1A, CAND1, SMARCD3, GALNT5, ACTL6A, GGA1,
ERCC4, PRPF19, EEF1A1, RPL5, MTREX, PCBP2, LYAR, TRA2B, EXOSC10, RPS7, HNRNPR, FYTTD1, NUP214, LDHB, RUVBL1, HNRNPC, MYH1, MTA2, RPL9, RPLP0, CNOT7, SRSF10, RRP12, MISP, FIP1L1,
CAPZA2, RALGAPA1, POLR1E, ARID2, NUDT21, RPS9, TLK1
